Cell type: Leukocyte, Blood vessel
Species: Mus musculus
Database: CellMarker 2.0
Cell Ontology: CL:0000738
Papers: Author Correction: Single-cell profiling reveals heterogeneity and functional patterning of GPCR expression in the vascular system. Nature communications 2019 (PMID 30923344)
Tissue: Blood vessel
Condition: normal

Marker genes (1):
- Ptprc (protein tyrosine phosphatase receptor type C): experiment (PMID 30923344)
